microRNA: gga-miR-6552-3p
Species: Gallus gallus
Database: miRDB v6.0
Method: targets predicted by MirTarget, scored from 50 to 100; a score above 80 is most likely real

Predicted targets, score 80 to 90 (118):
- ADCY7 (adenylate cyclase 7)
- AGGF1 (angiogenic factor with G-patch and FHA domains 1)
- AMDHD2 (amidohydrolase domain containing 2)
- ARF4 (ADP ribosylation factor 4)
- ATP6V1E1 (ATPase H+ transporting V1 subunit E1)
- BMP2K (BMP2 inducible kinase)
- CACNB2 (calcium voltage-gated channel auxiliary subunit beta 2)
- CAMK1D (calcium/calmodulin dependent protein kinase ID)
- CBLN2 (cerebellin 2 precursor)
- CCR2 (C-C motif chemokine receptor 2)
- CELF1 (CUGBP Elav-like family member 1)
- CEP97 (centrosomal protein 97)
- CHRNA5 (cholinergic receptor nicotinic alpha 5 subunit)
- CLDN20 (claudin 20)
- CLEC3A (C-type lectin domain family 3 member A)
- CLGN (calmegin)
- CNTN3 (contactin 3)
- COL19A1 (collagen type XIX alpha 1 chain)
- CRTC1 (CREB regulated transcription coactivator 1)
- CSMD3 (CUB and Sushi multiple domains 3)
- DCBLD2 (discoidin, CUB and LCCL domain containing 2)
- DESI2 (desumoylating isopeptidase 2)
- DHCR7 (7-dehydrocholesterol reductase)
- DHX40 (DEAH-box helicase 40)
- DUSP7 (dual specificity phosphatase 7)
- EHMT1 (euchromatic histone lysine methyltransferase 1)
- ELL2 (elongation factor for RNA polymerase II 2)
- EXD2 (exonuclease 3'-5' domain containing 2)
- F2R (coagulation factor II thrombin receptor)
- FAM155A (family with sequence similarity 155 member A)
- FBXL21 (F-box and leucine rich repeat protein 21)
- FRY (FRY microtubule binding protein)
- FUT9 (fucosyltransferase 9)
- GLRB (glycine receptor beta)
- GUCY1A2 (guanylate cyclase 1 soluble subunit alpha 2)
- HELB (DNA helicase B)
- HNRNPR (heterogeneous nuclear ribonucleoprotein R)
- HS3ST1 (heparan sulfate-glucosamine 3-sulfotransferase 1)
- HSBP1 (heat shock factor binding protein 1)
- HSPA12A (heat shock protein family A (Hsp70) member 12A)
- ID2 (inhibitor of DNA binding 2, HLH protein)
- INO80D (INO80 complex subunit D)
- JCAD (junctional cadherin 5 associated)
- KIF1B (kinesin family member 1B)
- KLHL7 (kelch like family member 7)
- LOC101748521 (mutS protein homolog 5-like)
- LOC101751545 (cyclin-dependent kinase inhibitor 1-like)
- LOC107051715 (uncharacterized LOC107051715)
- LOC107051846 (uncharacterized LOC107051846)
- LRP6 (LDL receptor related protein 6)
- LRRC49 (leucine rich repeat containing 49)
- LRRCC1 (leucine rich repeat and coiled-coil centrosomal protein 1)
- LTK (leukocyte receptor tyrosine kinase)
- MAFB (MAF bZIP transcription factor B)
- MARK1 (microtubule affinity regulating kinase 1)
- MDM4 (MDM4, p53 regulator)
- MESDC2 (mesoderm development candidate 2)
- MINOS1 (mitochondrial inner membrane organizing system 1)
- MKX (mohawk homeobox)
- MSL3 (MSL complex subunit 3)
- MTAP (methylthioadenosine phosphorylase)
- NAA16 (N(alpha)-acetyltransferase 16, NatA auxiliary subunit)
- NAP1L4 (nucleosome assembly protein 1 like 4)
- OLFM3 (olfactomedin 3)
- OTU (deubiquitinase with linear linkage specificity)
- PCDH9 (protocadherin 9)
- PITX2 (paired like homeodomain 2)
- PLPPR1 (phospholipid phosphatase related 1)
- POLR1B (polymerase (RNA) I polypeptide B, 128kDa)
- PRDM10 (PR domain 10)
- PREX1 (phosphatidylinositol-3,4,5-trisphosphate dependent Rac exchange factor 1)
- PRKAR1A (protein kinase cAMP-dependent type I regulatory subunit alpha)
- PRKG1 (protein kinase, cGMP-dependent, type I)
- PRRX1 (paired related homeobox 1)
- PRSS12 (serine protease 12)
- RAB11FIP4 (RAB11 family interacting protein 4)
- RADIL (Rap associating with DIL domain)
- RBM20 (RNA binding motif protein 20)
- RFTN1 (raftlin, lipid raft linker 1)
- RGS9 (regulator of G-protein signaling 9)
- RHBDD1 (rhomboid domain containing 1)
- RNF6 (ring finger protein 6)
- RORA (RAR related orphan receptor A)
- SEPTIN6 (septin 6)
- SERPIND1 (serpin family D member 1)
- SFRP2 (secreted frizzled related protein 2)
- SGCD (sarcoglycan delta)
- SKI (SKI proto-oncogene)
- SLC24A3 (solute carrier family 24 member 3)
- SNRK (SNF related kinase)
- SOWAHC (sosondowah ankyrin repeat domain family member C)
- SPEF2 (sperm flagellar 2)
- SSH2 (slingshot protein phosphatase 2)
- STARD4 (StAR related lipid transfer domain containing 4)
- STRN (striatin)
- STX19 (syntaxin 19)
- SUPT3H (SPT3 homolog, SAGA and STAGA complex)
- TBK1 (TANK binding kinase 1)
- TFCP2L1 (transcription factor CP2 like 1)
- THNSL1 (threonine synthase like 1)
- TMEM144 (transmembrane protein 144)
- TMEM63C (transmembrane protein 63C)
- TMF1 (TATA element modulatory factor 1)
- TRIP12 (thyroid hormone receptor interactor 12)
- TSPAN13 (tetraspanin 13)
- TSR3 (TSR3 ribosome maturation factor)
- TTC37 (tetratricopeptide repeat domain 37)
- TXNDC17 (thioredoxin domain containing 17)
- UBAP1 (ubiquitin associated protein 1)
- USP31 (ubiquitin specific peptidase 31)
- VSTM4 (V-set and transmembrane domain containing 4)
- WDR44 (WD repeat domain 44)
- XKR6 (XK related 6)
- YTHDF3 (YTH N6-methyladenosine RNA binding protein 3)
- ZNF652 (zinc finger protein 652)
- ZNF706 (zinc finger protein 706)
- ZNF827 (zinc finger protein 827)
- ZSWIM6 (zinc finger SWIM-type containing 6)

Predicted targets, score 90 to 100 (53):
- HECW1 (HECT, C2 and WW domain containing E3 ubiquitin protein ligase 1)
- SUMO2 (small ubiquitin-like modifier 2)
- NSUN4 (NOP2/Sun RNA methyltransferase family member 4)
- CDH11 (cadherin 11)
- MAN2A1 (mannosidase alpha class 2A member 1)
- DYNC1LI2 (dynein cytoplasmic 1 light intermediate chain 2)
- RC3H1 (ring finger and CCCH-type domains 1)
- NAA50 (N(alpha)-acetyltransferase 50, NatE catalytic subunit)
- SLC9A2 (solute carrier family 9 member A2)
- UBE2W (ubiquitin conjugating enzyme E2 W (putative))
- CA10 (carbonic anhydrase 10)
- UFM1 (ubiquitin fold modifier 1)
- FIP1L1 (factor interacting with PAPOLA and CPSF1)
- PAXBP1 (PAX3 and PAX7 binding protein 1)
- ARID1B (AT-rich interaction domain 1B)
- GABRA1 (gamma-aminobutyric acid type A receptor alpha1 subunit)
- HMCES (5-hydroxymethylcytosine binding, ES cell specific)
- EPYC (epiphycan)
- MBLAC2 (metallo-beta-lactamase domain containing 2)
- HNRNPLL (heterogeneous nuclear ribonucleoprotein L like)
- SATB1 (SATB homeobox 1)
- MTO1 (mitochondrial tRNA translation optimization 1)
- ATG4A (autophagy related 4A cysteine peptidase)
- PRORP (protein only RNase P catalytic subunit)
- CCPG1 (cell cycle progression 1)
- HOXD8 (homeobox D8)
- SLC40A1 (solute carrier family 40 member 1)
- ENC1 (ectodermal-neural cortex 1)
- GGNBP2 (gametogenetin binding protein 2)
- TRPM7 (transient receptor potential cation channel subfamily M member 7)
- ZFHX3 (zinc finger homeobox 3)
- RBMS3 (RNA binding motif single stranded interacting protein 3)
- ARHGAP12 (Rho GTPase activating protein 12)
- HP1BP3 (heterochromatin protein 1 binding protein 3)
- FAM169A (family with sequence similarity 169 member A)
- CREBRF (CREB3 regulatory factor)
- POU2F1 (POU class 2 homeobox 1)
- RIN2 (Ras and Rab interactor 2)
- SLC7A11 (solute carrier family 7 member 11)
- EXOC2 (exocyst complex component 2)
- CACUL1 (CDK2 associated cullin domain 1)
- HECW2 (HECT, C2 and WW domain containing E3 ubiquitin protein ligase 2)
- HNRNPM (heterogeneous nuclear ribonucleoprotein M)
- YPEL5 (yippee like 5)
- SET (SET nuclear proto-oncogene)
- HOOK3 (hook microtubule tethering protein 3)
- C11orf91 (chromosome 11 open reading frame 91)
- SUDS3 (SDS3 homolog, SIN3A corepressor complex component)
- PAX5 (paired box 5)
- ANAPC10 (anaphase promoting complex subunit 10)
- NXPH1 (neurexophilin 1)
- KLHL29 (kelch like family member 29)
- PIK3R1 (phosphoinositide-3-kinase regulatory subunit 1)

Transcript models since retired from RefSeq, score 80 or more (110):
- XM_001233410
- XM_001233571
- XM_003642586
- XM_004935235
- XM_004935236
- XM_004937311
- XM_004938271
- XM_004940143
- XM_004940450
- XM_004940942
- XM_004940944
- XM_004942659
- XM_004947975
- XM_004949280
- XM_004949281
- XM_004949282
- XM_004949283
- XM_004949285
- XM_004949286
- XM_004949386
- XM_015275869
- XM_015276393
- XM_015276394
- XM_015276966
- XM_015276970
- XM_015277444
- XM_015277822
- XM_015277919
- XM_015278243
- XM_015278708
- XM_015278887
- XM_015278888
- XM_015278889
- XM_015279041
- XM_015279914
- XM_015279986
- XM_015280234
- XM_015280235
- XM_015280436
- XM_015280443
- XM_015280444
- XM_015280445
- XM_015280446
- XM_015280448
- XM_015280450
- XM_015280494
- XM_015280497
- XM_015281552
- XM_015281617
- XM_015281619
- XM_015281620
- XM_015281621
- XM_015282003
- XM_015282045
- XM_015282047
- XM_015282118
- XM_015282121
- XM_015282122
- XM_015282228
- XM_015282230
- XM_015282238
- XM_015282239
- XM_015282319
- XM_015282785
- XM_015282838
- XM_015283362
- XM_015283399
- XM_015283534
- XM_015283899
- XM_015283900
- XM_015284526
- XM_015284667
- XM_015284806
- XM_015285053
- XM_015285054
- XM_015285055
- XM_015286512
- XM_015286513
- XM_015286592
- XM_015287320
- XM_015287356
- XM_015287779
- XM_015289489
- XM_015290532
- XM_015290534
- XM_015290535
- XM_015290536
- XM_015290537
- XM_015290538
- XM_015290539
- XM_015290540
- XM_015290541
- XM_015290641
- XM_015290832
- XM_015291885
- XM_015292406
- XM_015293076
- XM_015293226
- XM_015293227
- XM_015293637
- XM_015294532
- XM_015294536
- XM_015296103
- XM_015297810
- XM_015298113
- XM_015298114
- XM_015298115
- XM_015298118
- XM_015299096
- XM_418870
